Organism: Homo sapiens
Source: Enrichr library Rummagene signatures
Set type: gene sets mined from supplementary tables of open-access papers
Resource: https://rummagene.com/

Labelled up (336):
A4GALT, ABCA7, ABCG1, ABLIM1, ABLIM2, ABR, ACOXL, ADGRD1, ADH7, ADPRH, ADSS1, AGPAT2, AGPAT3, AHNAK, AKR1B10, AKR1B15, ALDH1L1, AMOTL2, ANXA2, ANXA2P2, ANXA4, ANXA5, APOBEC2, ARHGAP8, ARHGEF10,
ARHGEF16, ARHGEF18, ARRDC2, ARVCF, ATP12A, ATP2A3, ATP6V0A4, B4GALNT3, BCAR3, BDKRB2, BHLHE40, BIN2, BRCA2, CA5A, CACNA1A, CACNB3, CAPG, CASQ2, CASZ1, CATSPERG, CC2D1A, CD180, CDH1, CDH3, CDK10,
CHD5, CHDH, CHERP, CHST15, CLTB, CMTM4, CNOT1, COG2, COL4A1, COLGALT1, CPE, CRABP2, CRB2, CRIP1, CRYBG2, CSNK1E, CSRNP1, CYBA, CYLD, CYP1A1, DDHD2, DEF8, DKKL1, DNMT3L, DQX1,
DUSP1, DUSP3, DUSP5, DYSF, EBF1, ECSCR, ELMO3, EPCAM, EPHA4, EPS8, EPS8L2, ESPN, ETV1, F3, FADS6, FAM13C, FAT1, FBXL8, FBXO2, FBXO31, FBXO44, FGD2, FGF10, FGG, FGL2,
FRY, FZD10, GAL3ST3, GC, GDF11, GGT1, GGT2P, GGT3P, GGTLC1, GGTLC2, GGTLC3, GIPC2, GLIS2, GPNMB, GPT2, GPX2, GRHL3, GRTP1, GSE1, H4C1, H4C11, H4C12, H4C13, H4C14, H4C15,
H4C16, H4C2, H4C3, H4C4, H4C5, H4C6, H4C8, H4C9, HAS3, HAUS8, HERPUD1, HHEX, HMCN2, HOOK2, HPGD, HSD17B11, HSDL1, HYDIN, ID1, IER5L, IGFBP7, IL12RB1, IL23A, IL34, ILDR1,
INF2, INPP5D, IQSEC1, IRAK2, IRS2, ISYNA1, ITGB7, ITPKB, ITPR3, JAKMIP1, JUNB, KANK1, KCNN1, KNDC1, LAMA1, LAMB2, LAMB3, LAMC2, LMNA, LMNTD2, LPAR1, LPL, LRFN1, LRP1, LRP2,
LRRK1, MACROD1, MACROH2A2, MAGI2, MAP1LC3B, MAP1LC3B2, MAP2K6, MARVELD3, MAST3, MDK, MLYCD, MOCOS, MRI1, MTUS1, MYH14, MYH7B, MYO9B, NAGK, NAV1, NCKAP1L, NECTIN1, NEK3, NFATC2, NFIC, NIBAN3,
NKAIN4, NKX6-2, NLRX1, NOD2, NOS1, NOTCH1, NR3C2, NR4A1, NRARP, NSD3, NT5E, NUP210, NUPR1, OAS2, OPLAH, OSBPL5, PACSIN1, PADI2, PALM, PALM3, PARP3, PARVB, PDE1B, PDE4C, PDPN,
PELI3, PFKFB2, PHYHIP, PLD2, PLEC, PLEKHG5, PLOD1, PMEL, PODXL2, PPP1R14A, PPP1R1A, PRKAR1B, PRSS16, PRSS8, PRX, PTPN13, PTPN3, PUDP, RAB11FIP5, RAB19, RAB25, RAB3D, RAB4A, RARG, RASGEF1A,
RASGRP4, RASSF1, RBL2, RGS3, RHOU, RNF19B, RNF213, RNF224, SATB2, SBNO2, SCNN1A, SDC4, SELPLG, SEMA3B, SEMA4A, SEMA6B, SEMA6C, SERPINH1, SH3RF1, SH3TC1, SHC2, SIPA1L2, SLC12A4, SLC29A3, SLC2A4,
SLC30A2, SLC38A7, SLC41A3, SLC44A3, SLC67A1, SLC6A7, SLCO4A1, SLFN11, SLFN13, SMAGP, SNX21, SPARC, SPRY2, SPRY4, SPSB1, SPSB4, SRARP, SRRM4, SSBP4, ST8SIA1, SUGP2, SUSD2, SYDE2, SYNE2, TADA3,
TAFA4, TBC1D2, TCL1A, TGM1, TJP3, TK2, TMC4, TMEM179, TMEM184B, TMOD2, TNFRSF1B, TOM1, TPTEP2-CSNK1E, TRIM63, TSPAN15, TSPAN17, TSPAN9, TSPO2, TTLL3, UBA52, UBE2L6, UBR4, UNC13D, UNC5B, USP43,
VAMP8, VILL, WFDC2, WWC1, WWOX, YJU2B, ZBP1, ZBTB16, ZBTB32, ZC3H6, ZFHX3

Set: PMC7192582-elife-57519-supp4.xlsx-Dnttip1 Bound up-HomoSapiens Gene
Study: PMC7192582
